Human papillomavirus type 97 E6 protein
Homo sapiens, Enrichr library Virus-Host PPI P-HIPSTer 2020

Set type: human proteins that interact, or are predicted to interact, with a virus or viral protein
Resource: http://phipster.org/

Genes (12):
- AP2A1 (adaptor related protein complex 2 subunit alpha 1)
- ARHGEF4 (Rho guanine nucleotide exchange factor 4)
- BAG3 (BAG cochaperone 3)
- ELAVL1 (ELAV like RNA binding protein 1)
- EP300 (EP300 lysine acetyltransferase)
- ESR1 (estrogen receptor 1)
- FN1 (fibronectin 1)
- GRB2 (growth factor receptor bound protein 2)
- SRC (SRC proto-oncogene, non-receptor tyrosine kinase)
- STAT1 (signal transducer and activator of transcription 1)
- STAT3 (signal transducer and activator of transcription 3)
- VCAM1 (vascular cell adhesion molecule 1)
